Organism: Homo sapiens
Source: Harmonizome dataset PFOCR Pathway Figure Associations 2024
Set type: pathway
Association: protein-pathway associations extracted from figures in published literature
Measurement: association by literature curation

Genes (20):
SLC5A9, HIF3A, ARNT, GJA1, SEMA3A, HHEX, VEGFB, DCTN1, NRP1, PENK, OPRD1, ZNF30, SERPINF1, CD34, SELL, HSD17B3, KDR, STARD5, STAR, FLT1

Set: PMC10312956__F3
Networks of the rare-variant genes associated with suicidal behaviors in AI (Pathway Figure Optical Character Recognition, )
Study: PMC10312956
Link: https://pfocr.wikipathways.org/figures/PMC10312956__F3.html
